Organism: Homo sapiens
Source: miEAA, miRTarBase mature

microRNAs (67):
- hsa-miR-10b-5p
- hsa-miR-1272
- hsa-miR-1277-5p
- hsa-miR-130a-3p
- hsa-miR-130b-3p
- hsa-miR-1322
- hsa-miR-1468-3p
- hsa-miR-155-5p
- hsa-miR-190a-3p
- hsa-miR-192-5p
- hsa-miR-19a-3p
- hsa-miR-19b-3p
- hsa-miR-301a-3p
- hsa-miR-301b-3p
- hsa-miR-302a-3p
- hsa-miR-302b-3p
- hsa-miR-302c-3p
- hsa-miR-302d-3p
- hsa-miR-302e
- hsa-miR-30a-5p
- hsa-miR-30b-5p
- hsa-miR-30e-5p
- hsa-miR-342-3p
- hsa-miR-3613-3p
- hsa-miR-3650
- hsa-miR-3666
- hsa-miR-372-3p
- hsa-miR-373-3p
- hsa-miR-377-3p
- hsa-miR-3924
- hsa-miR-3936
- hsa-miR-4295
- hsa-miR-4455
- hsa-miR-4528
- hsa-miR-454-3p
- hsa-miR-4711-3p
- hsa-miR-4783-3p
- hsa-miR-493-5p
- hsa-miR-5011-5p
- hsa-miR-519a-3p
- hsa-miR-519b-3p
- hsa-miR-519c-3p
- hsa-miR-520a-3p
- hsa-miR-520b-3p
- hsa-miR-520c-3p
- hsa-miR-520d-3p
- hsa-miR-520e-3p
- hsa-miR-548aa
- hsa-miR-548ac
- hsa-miR-548aj-5p
- hsa-miR-548ap-3p
- hsa-miR-548aw
- hsa-miR-548bb-3p
- hsa-miR-548d-3p
- hsa-miR-548f-5p
- hsa-miR-548g-5p
- hsa-miR-548h-3p
- hsa-miR-548t-3p
- hsa-miR-548x-5p
- hsa-miR-548z
- hsa-miR-574-5p
- hsa-miR-6512-5p
- hsa-miR-6835-3p
- hsa-miR-6867-5p
- hsa-miR-6892-5p
- hsa-miR-8064
- hsa-miR-8069

microRNA set: MBNL3
